Organism: Mus musculus (genes given as human orthologs)
Source: Harmonizome dataset Allen Brain Atlas Adult Mouse Brain Tissue Gene Expression Profiles
Set type: tissue
Association: gene-tissue associations by differential expression of gene across tissues
Measurement: gene expression by in situ hybridization

High expression (505):
GALNT5, IL18RAP, SH3GL3, MTTP, CEP152, POF1B, TERF2, GREB1, ESR2, SLC26A3, FREY1, TLR9, TAGLN2, DSG4, GPR22, OR4K5, SLC45A2, FKBP10, MRPL36, SH3BGRL, MYL2, ATXN7L3B, SLIRP, HSD17B6, UCN3,
SNX31, PEX7, TSKU, GLIPR2, LILRB4, CLEC4G, REG4, MAGOHB, P2RY1, FAM221B, GRIK1, C14orf39, CES3, TMEM215, KLHL21, CD3D, B3GNT1, SYCP3, FCAMR, APOBEC4, TMEM86A, ARID3A, MSLN, BRD1, SEMA4D,
LGALS2, DENND2C, LCMT2, NAGS, EEF2KMT, IBA57, XRRA1, CDK5RAP3, SLC12A1, SHC1, CPSF4, SLC38A11, GGA2, BTNL2, FOXM1, SERINC4, CPT1B, SPATA19, MFSD2A, TNFRSF13C, SYT6, ADCY6, MORN2, ZBTB33, SYPL2,
OIT3, SYCE3, CTC1, ZBTB34, BCAP29, IFI44L, OR52J3, VWC2, DRAXIN, CPLANE2, RBM12, PTGES3L, IL36R, DOCK11, ZC3H12D, ZHX3, FCMR, XIRP2, DOCK6, CRIM1, TMED1, EBF2, GDPD3, ADGRB3, ZNF652,
DOCK2, NRXN1, SPAG6, FCRL5, ZNF689, SELP, PJVK, PCDH18, CRELD1, FAM8A1, FMO2, NEO1, MARVELD2, TSPAN32, SENP8, GPX1, PLXNB3, RPAP1, HS1BP3, RALB, PLCD3, SPEF2, SLC35F4, TRPM5, CRYL1,
PROM1, LOC101929327, GDPD2, BRDT, SCN5A, ZNF35, SMYD1, KCNK16, METTL4, OR4C45, PCDH8, DCP1B, NPB, ANKRD27, FAM53C, RNPEP, POLR3B, TOX4, G2E3, XPR1, PGRMC1, TBXT, PDGFRA, SLC43A3, MOSPD2,
OSMR, STK25, CEACAM20, OR9Q1, PLCE1, ARVCF, PAPSS2, COLEC11, GPR4, MTHFD1, LMOD3, TGM5, ECEL1, TMEM258, EEF1D, DUSP22, INPP4B, MORN1, PALS2, RCN1, DDAH1, RNF224, WTIP, TMEM229A, ASIC3,
RRAD, PIERCE2, SGCG, SLC44A2, HNRNPH1, SFXN1, TNFRSF10A, ZNF25, ZSCAN20, HOXA10, PNOC, ESR1, FANCL, TRIM55, KRT6B, GGA1, IRF8, DICER1, PRR16, PSPN, ZBTB7C, UGT2B17, NENF, FMO5, TYW1,
MTIF3, ITGB3, PLAGL1, PLA2G1B, TSGA13, OR4M1, PDZRN4, RERG, PAK1IP1, PRKACB, GPR17, PLIN4, SNAPC2, ITGB6, STOX1, DNAH1, PHF13, MCEMP1, PNRC2, NECAB1, TTC36, NIPAL3, SYCE1, RPS23, GALNTL6,
PMCH, CAVIN4, ZNF655, C4orf33, USP29, LBR, RBBP9, TSPAN4, MAN2B2, CCDC61, TRIP13, COL22A1, WDR41, FBXL18, PLA2G3, PNMA2, CCDC125, NIPAL2, PUS7, TNFAIP3, MESP1, TM9SF1, TFAP2E, CRB1, MAP3K8,
VAX1, UQCC2, TFR2, CEP170, NFKB1, CYBB, SLC15A4, PYY, CLDN19, CFLAR, CD53, MARCHF7, IQCE, PRKG2, NANOS3, ALX4, GOLGA7, MARCHF3, FSTL5, DDX31, BTBD7, SSBP1, CTH, MCFD2, TM7SF3,
TMEM8B, EPO, HOXA6, GLRA2, OR2T8, MRGPRD, SORCS1, MPZL1, KLHL29, TRO, UBA1, HIP1R, ZBTB5, CR2, CDK5RAP1, TMIE, LRRC15, PIGY, BPI, AP4M1, MIXL1, XPO1, P2RY2, UNC5D, EEF1B2,
LOXL2, MEFV, SCML4, TMC1, HDGFL3, COL6A6, BOC, SLC37A2, BANF2, ANKRD2, CAND1, ADAD2, ANKRD1, RNF133, C1QTNF7, ZNF488, RBM27, CHUK, TIMP2, SSH1, FBLN5, RTL5, NKAPD1, MLST8, MAP6D1,
LTO1, AMT, CIRBP, CACNA1G, AGBL2, C1orf162, GNA14, C21orf91, TMEFF2, ZAP70, HENMT1, ALG6, LY75, BMAL2, TNFSF13, PDILT, CFAP77, DYNLT5, PHC3, DSCAM, DBR1, PCDHB3, RGS17, YDJC, FEN1,
RAD51C, TLL2, NRSN2, MORN4, CD36, ASGR2, PIK3C2A, COL2A1, GNAT3, ZFR2, TMEM213, RAPSN, PLEKHM3, NUDT7, GLOD5, RPL17, MAP3K1, CYP17A1, UNC45B, BEX4, DERL3, ANGPT4, TP53INP1, NEUROG3, ADRA2B,
PRPF38A, CHKA, TRAPPC14, CDK18, FAP, CNPY4, CSF1, CYP4A22, MCUB, STX11, COL15A1, ALX1, HSPE1, EED, SACK1B, CLDND2, SLC15A5, DNAI2, TBL3, PDS5B, COP1, TPO, TNNT2, FNIP2, MED28,
MARCO, SLC25A45, CCNC, AGR2, ALK, TRIM66, ARHGAP27, OR5A1, PEX3, UMODL1, RGS13, ZBTB1, LOC100506944, OAS2, ALDH1B1, ST7, RAB27B, ZNF644, IFNB1, TMPRSS15, ZNF579, HSBP1, ADGRL3, PCDH17, PTBP1,
PHKA1, MAGEL2, WDCP, CD79B, QRICH2, TEX56P, GRAMD1A, TRIT1, GAN, RNF186, TSHR, SPN, EPM2AIP1, IFT74, TBC1D10C, FER1L5, CSPG4, CCDC154, TGFB1, FMNL3, RXFP3, IL27RA, EEIG1, ADAMTS18, GPR101,
CTTNBP2NL, NSG2, GPER1, FEZF1, WNT16, ENTPD1, CAPN6, CLDN18, PHF5A, MMP12, SART1, CTDP1, SGSM1, RTL6, BCAS1, WDR6, SPATA22, LHX6, SLA2, NT5C, RPUSD4, HGF, GGCX, GBX2, REV3L,
DOCK10, OR11H6, TBCK, IL40, PAK3, SYTL4, PPAN, RWDD2A, POT1, CDH4, GNL3L, ZNF726, TOM1, TOP3A, AKR1B10, USPL1, WDR45, UBE2U, FGFRL1, CDX1, DARS2, PPFIBP1, IQCB1, ZCCHC3, CA13,
NPL, COL25A1, ARMC12, SLC22A15, ALOX15

Low expression (465):
CLRN1, LRRIQ3, C8B, ATP6V0D2, ACYP1, LOC101928761, NLRP2, C12orf42, TIMM21, PRSS38, KCNU1, OR10J5, SLC25A46, CCNO, B3GALT4, MAN1C1, SCGB1A1, GTPBP3, SLC22A16, ZFAND2B, ADGRA2, NFATC4, ZNF175, MSANTD1, PGGT1B,
RNF185, YAE1, ALG1, ABHD16B, C1R, CNKSR1, PCDHGB1, HARBI1, FSTL3, RBPJ, TRDN, ERCC6L2, CLEC12B, MED22, DHPS, ANKRD12, TM4SF4, GDF9, SLC35F6, GZMA, CASQ1, OR1J1, PPP4R3B, POFUT4, KDM8,
RAB34, ADAT2, ZNF354A, GDF2, TADA1, HEPH, JAG1, ATP10B, KLHL27, ACADVL, DENND6A, BCL9L, CFAP96, PACSIN3, SOCS4, SCNN1B, FHIP1A, RHOH, MDFIC, SCFD2, ZNF672, TMEM221, RBIS, DDX20, CCDC13,
SCUBE3, DCAF17, H2BC7, VNN1, TIPRL, NRN1L, TEDC2, UTP14A, GNA13, MELTF, ACY3, C8orf58, SLC37A4, MRPS2, PANX3, IGFN1, GPCPD1, SKI, RIGI, FBXO46, TPX2, STAB2, TRMT9B, PRR29, CCDC126,
TSEN54, GPX6, ZNF770, LRRC14B, KRT25, KANK2, TAS1R2, NOBOX, MZB1, FBXO40, TRAF3IP3, VAV2, HYAL2, SFRP1, ZBP1, DNA2, IQUB, DBX1, LRRC56, PIGG, ZC3HAV1L, DEPDC1, DCAF4, COX10, TEX55,
WASHC5, GPR157, FBXO43, OSR1, TMEM135, PDE6A, GXYLT2, TMPRSS5, FOXO4, APLNR, TNFRSF25, LRRC39, DIABLO, OTUB2, SLCO4A1, UEVLD, BMP5, ZNF382, NOX1, NFKBID, OR1M1, TMEM95, HERPUD2, CARNS1, TMEM60,
RBMX, PHPT1, TMEM267, TMEM225, OAS3, SNX5, KATNIP, NKAP, TSC22D2, BUB1, STX19, LRCH4, CMTM3, TMT1B, ANTXR1, SLC10A6, NCF1, IQCK, MCU, EPHX4, NFIC, POU4F3, OTC, BDKRB1, AKT1S1,
CSNK1G3, ERBB2, C2orf76, USP44, INVS, CENPI, DNASE1, ARRDC2, SLC7A2, POP5, SUCNR1, NME8, KLHL31, ZFAND1, YEATS4, MRC2, ZNF438, GPHB5, ENDOV, AMBN, PIGO, LIM2, CDKN2AIP, PELI2, DUOXA2,
MRGPRX1, TTBK1, CPLX4, NAALADL2, FBXW5, PXMP4, KIF9, NUDT5, TUBD1, LIG4, IKZF5, SPATA21, DDX19A, TMEM139, UFM1, TAX1BP1, CCDC89, FUT2, KCNE2, AIF1, GRIPAP1, MPPED2, EAF1, MOB3A, ZNF326,
ST3GAL3, TRIM72, SLC38A7, ZFAND5, PRRG2, CFAP119, SYVN1, ADIPOR1, PDPN, ZNF14, FAM78A, ORC1, ANKRD33B, MRPL24, FREM1, SYDE1, PPP1R14D, ERCC3, GPR18, RAB4B, SSTR3, GCGR, COL14A1, PRMT2IP, NFIB,
COL4A6, PLA2G4B, ANAPC13, TBP, COXFA4L2, NOP10, TIGAR, ZNF282, PLCXD3, THAP1, BIRC7, HSPB6, FCN1, LRRC3C, TAF7L, CCDC121, B3GALNT2, CHCHD1, TBC1D22A, MTPAP, ABLIM2, KANK4, ARHGAP15, ZDHHC23, IPO11,
MAGEA10, DMRTB1, SFXN4, TCAF2, CST9L, OTOP2, CDK5RAP2, SOX30, ZNF559-ZNF177, CPM, RSF1, PARP10, ACKR4, PNPLA5, CCDC157, TICAM2, RPUSD1, ZNF22, SERPINB9, BARX1, PTGIR, LMAN2, SLC30A3, SPRED2, ACTL7A,
CCDC166, VPS26C, LIPN, KLB, LNX2, MRPL55, COQ6, DAB2IP, KYAT3, YPEL5, ACER1, SLC4A5, OAZ3, IL5RA, TRIB1, NTNG2, SLC38A9, PRPF8, FAM149B1, DHRS7, OXGR1, METRNL, AQR, TKFC, WDR44,
FDXR, TWF2, CENPQ, BDKRB2, TLX3, RTP2, AVPR2, CPN2, PIPOX, CCDC80, CNTF, LACTB, PLA1A, PCLAF, OVOS2P, UGT2B10, GLE1, SLC7A6OS, MLXIPL, SELENOT, SH2D4A, PIWIL4, ZCWPW1, RABL3, DUOX1,
PTGIS, PACRG, SELENOI, GKN2, GORAB, TMEM52B, FAM171A2, SLC25A20, CFAP57, NAPRT, IPMK, BBOF1, CHDH, INTS6L, TMEM170A, CPEB1, PP2D1, RNPEPL1, ORC6, ZNF180, COQ9, POP7, LRRN4, TTC24, CD96,
HLF, MTF1, ULK1, SLC4A7, TELO2, ATP6V1G1, KRT82, UBAC1, RNF19B, LTB, TSPAN9, CACNB4, PSMG2, CSNK1D, FPR2, RASL11B, GATAD2A, RANBP6, JAK2, GDF10, KDM2B, ASGR1, STAP2, OSTN, PTRH1,
MAPK13, NR6A1, CELA2A, CFL2, G6PC2, NUAK2, CD164L2, LSMEM1, SCYL1, AIRE, TRAPPC6A, GPX7, RBM46, PEDS1, HECTD1, GAB3, ZKSCAN2, PAN2, ZG16, PRCP, BBLN, GRAMD2A, ACTN4, RGS18, LMF1,
GAB2, PLEK, ANXA1, GLCCI1, FAM124B, RSPO4, NEIL3, MREG, CSNK2B, VMP1, ERI1, ECM2, RTN4RL2, GPN2, WDR55, EMILIN2, MRGPRX3, ARL6IP6, RNASEH2B, LIAT1, C3, SLC45A3, NPM3, MTX1, SDHAF3,
SLC36A3, TMEM165, CCR9, ABO, VTI1A, MCM2, C5AR1, SUN2, OR56A3, YTHDF1, TAF5L, RBP4, CCN5, MARK1, RHBDF2

Gene list: peduncular nucleus of the stria medullaris
